ALKBH7 (Homo sapiens): relations recorded in curated interaction databases

ALKBH7 interacts with APP (BioGRID) [PMID 21832049]; B9D2 (IntAct/BioGRID) [PMID 32296183]; C19orf38 (BioGRID) [PMID 33961781]; CENPN (IntAct/BioGRID) [PMID 32296183]; CFTR (IntAct) [PMID 35156780]; CIMIP1 (IntAct/BioGRID) [PMID 32296183]; ESR1 (IntAct/BioGRID) [PMID 21182205]; HNF4A (BIND) [PMID 14988562]; KIAA1217 (IntAct/BioGRID) [PMID 32296183]; LOXL2 (BioGRID) [PMID 33961781]; MTA2 (BioGRID) [PMID 33961781]; NDUFS7 (IntAct/BioGRID) [PMID 28514442, 33961781]; PLAAT1 (BioGRID) [PMID 33961781].